Phenotype: retina photoreceptor degeneration
Species: Rattus norvegicus
Database: Rat Genome Database, Mammalian Phenotype annotations
Description: a retrogressive impairment of function or destruction of a cell specialized to detect and transduce light, including rods and cones of the retina
Identifier: MP:0008450
Synonyms: retinal photoreceptor degeneration
Parent terms: is a abnormal retina photoreceptor morphology; is a neuron degeneration

Genes whose perturbation gives this phenotype (2):
- Myo15a (myosin XVA): PMID:21479269
- Pde6b (phosphodiesterase 6B): PMID:31009522
